# PMC9397613-can-21-1692 Supplementary Table S8 - 12 supps8-12.xlsx-S10 sgRNA-TP53 Mutation status-Unnamed 6 TP53

Organism: Homo sapiens
Source: Enrichr library Rummagene transcription factors
Set type: gene sets mined from supplementary tables of open-access papers
Resource: https://rummagene.com/

Genes (75):
RPL31, USP17L15, USP17L28, USP17L19, QRICH1, AFDN, RPL36AL, USP17L25, NOLC1, UBE2D3, USP17L17, RPL30, PPP2R2A, USP17L1, USP17L26, USP17L6P, RPF2, USP17L5, PCF11, ZWILCH, EXO1, USP17L21, HAPSTR1, KNTC1, RPL27A,
WDR43, USP17L2, RPS3, DNTTIP2, INTS12, CEP120, RPS27L, RPL19, RPL27, KIF18B, DCLRE1B, SELENOS, USP17L11, NUCLEOLIN, USP17L24, ERCC6L2, ZNHIT6, USP17L20, FERMT2, BRAP, MSI2, USP17L13, USP17L4, BOD1L1, HEATR1,
CCNI, CENPF, RPL23, PSME3, USP17L7, FAF1, RPL18A, USP17L8, ADRM1, CCNG1, USP17L3, USP17L10, RPL36A, USP17L12, WDR75, ACD, USP17L22, TOP1, RPL36, USP17L30, USP17L29, RPL18, CENPE, USP17L27, USP17L18

Study: PMC9397613
